Organism: Mus musculus
Source: Enrichr library MGI Mammalian Phenotype Level 4 2024
Set type: genes associated with a phenotype
Resource: http://www.informatics.jax.org/

Genes (120):
Neil3 Pcnt Ptbp2 Gli2 Lamc1 Ret Prnp Sox2 Gdf11 Tert Gnb1 Tlr4 Dlg5 Nr5a1 Foxa2 Hoxb1 Ngfr Hprt1 Mcph1 Rb1 Hnrnpa3 Ptch1 Ntf5 Trp53 Fgf13
Kif7 Hspa5 Smpd1 Sfrp2 Myd88 Rbfox3 Numb Fst Uchl5 Ptprf Pak4 Neurog2 Polb Spg21 Id4 Nefm Fmr1 Hoxa2 Hoxb13 Hnrnpab Dll1 Dpysl3 Lhx6 Chd7 Mbd1
Fgf2 Gcm1 Map3k12 Pde4b Zbtb18 Gdpd5 Plxna4 Npy1r Asah1 Arhgap32 Cdkn1b Ptma Tlr2 TP53BP2 Nes Cacng2 Nos1 Foxg1 Ferd3l En1 Ntrk2 Apaf1 Jag1 Olig3 Reln
Gcm2 Wls Pitx2 Fkbp8 Phox2a Foxc1 Sox11 Nr2e1 Llgl1 Cdkn2c Insm1 Bdnf Ttl Mboat7 Kidins220 Sema3a P2ry2 Phgdh Met Rbl2 Arfgef1 Ptf1a Hes1 Nde1 Nefh
Ccdc88a Ranbp1 Gsx2 Smarca1 Tbx1 Prkab1 Fev Trim9 Pak3 Vax1 Lmx1a Ncam1 Tdo2 Elavl4 Efna2 Psen1 Elp2 Vit Zbtb20 Pax6

Set: Abnormal Neuron Differentiation MP:0009937
